HIPK3 (Homo sapiens): relations recorded in MSigDB transcription factor motif sets

HIPK3 has its expression controlled by ALX1; MECOM; MEF2A; STAT4; TRAF4.